# cellular response to oxidative stress

Organism: Canis lupus familiaris
Source: Gene Ontology annotations
Aspect: biological process
Evidence codes: IBA biological aspect of ancestor; IEA electronic annotation

Any process that results in a change in state or activity of a cell (in terms of movement, secretion, enzyme production, gene expression, etc.) as a result of oxidative stress, a state often resulting from exposure to high levels of reactive oxygen species, e.g. superoxide anions, hydrogen peroxide (H2O2), and hydroxyl radicals.

Genes annotated directly (2):
- A0A8I3PI24: involved in, IEA; IBA
- PRDX5 (peroxiredoxin 5): involved in, IEA; IBA

Genes annotated directly: involved in, IEA (44):
ABL1 AIF1 ARNT ATF2 ATF4 ATP13A2 BRF2 CD36 CHCHD2 CUL1 DHRS2 EDNRA EIF2S1 FANCC FOXO3 G6PD HIF1A HTRA2 KEAP1 LONP1 LRRK2 MT-III NQO1 PINK1 PNPT1
PRDX2 PRKAA1 PRKAA2 PYCR1 PYCR2 PYROXD1 RAD52 SELENOS SESN2 SETX SLC4A11 SNCA SOD2 STK25 STK26 STX2 STX4 TMEM161A VRK2

Genes annotated directly: involved in, IBA (6):
- GPX2 (glutathione peroxidase 2)
- GPX4 (glutathione peroxidase 4)
- GPX5 (glutathione peroxidase 5)
- GPX6 (glutathione peroxidase 6)
- GPX7 (glutathione peroxidase 7)
- GPX8 (glutathione peroxidase 8 (putative))

Genes annotated directly: involved in, IBA; IEA (8):
GSR TXNRD1 NFE2L2 TXNRD2 TXNRD3 MSRA SRXN1 GPX1

Further genes annotated to more specific terms (58):
CCS, ZNF580, PEX10, CYGB, ROMO1, MAP3K5, TRPM2, PEX12, NET1, FOS, CRYGD, APOA4, ECT2, PJVK, IL6, OGG1, UCP1, PPEF2, MGST1, MAPK13, A0A8I3NHE7, A0A8I3S5X5, GPR37L1, PEX13, A0A8I3NXE5,
MMP3, SOD1, TET1, HDAC6, FER, FABP1, MB, PDK2, PEX14, EDN1, A0A8I3PR58, RPS3, ANKZF1, CAT, WNT16, MAPK7, OSER1, PDCD10, RELA, ATM, PPIF, PEX2, ADPRS, TRPA1, PRDX1,
A0A8I3NP28, SRC, RHOB, GPR37, AQP1, SOD3, PLA2R1, PRKCD

Identifier: GO:0034599
Parent terms: is a response to oxidative stress; is a cellular response to chemical stress
Child terms with annotated genes: cellular response to reactive oxygen species (64); cellular response to hydroperoxide (3); oxidative stress-induced premature senescence (2)
